Organism: Homo sapiens
Source: Harmonizome dataset COMPARTMENTS Text-mining Protein Localization Evidence Scores
Set type: cellular component
Association: protein-cellular component associations from automated text-mining of biomedical literature
Measurement: association by text-mining

Genes (11):
UGP2, MPG, FBP1, PYGB, PYGL, PYGM, TPI1, GPI, HK1, TSPO, GAPDH

Gene set: amyloplast membrane
Either of the lipid bilayers that surround an amyloplast and form the amyloplast envelope. (Gene Ontology, GO_0033097)
